Organism: Xenopus tropicalis
Source: Gene Ontology annotations
Aspect: biological process
Evidence codes: IBA biological aspect of ancestor; IEA electronic annotation

Genes annotated directly (1):
- nsmf (NMDA receptor synaptonuclear signaling and neuronal migration factor): acts upstream of or within, IEA

Genes annotated directly: involved in, IBA (10):
- acp4 (acid phosphatase 4)
- arc (activity-regulated cytoskeleton-associated protein)
- camk2a (calcium/calmodulin dependent protein kinase (CaM kinase) II alpha)
- camk2b (calcium/calmodulin dependent protein kinase (CaM kinase) II beta)
- camk2d (calcium/calmodulin dependent protein kinase (CaM kinase) II delta)
- camk2g (calcium/calmodulin dependent protein kinase (CaM kinase) II gamma)
- crnkl1 (crooked neck pre-mRNA splicing factor 1)
- fbxl7 (F-box and leucine-rich repeat protein 7)
- mapkapk2 (MAPK activated protein kinase 2)
- mapkapk5 (mitogen-activated protein kinase-activated protein kinase 5)

Further genes annotated to more specific terms (9):
fmr1, shisa6, fxr1, neurl1, shisa9, syap1, neurl3, shisa8, frx1l

GO term: regulation of neuronal synaptic plasticity
A process that modulates neuronal synaptic plasticity, the ability of neuronal synapses to change as circumstances require. They may alter function, such as increasing or decreasing their sensitivity, or they may increase or decrease in actual numbers.
Identifier: GO:0048168
Parent terms: is a regulation of synaptic plasticity
Child terms with annotated genes: regulation of long-term neuronal synaptic plasticity (5); regulation of short-term neuronal synaptic plasticity (4)
